GO term: positive regulation of pyrimidine-containing compound salvage
Species: Candida parapsilosis CDC317
Database: Gene Ontology annotations
Description: Any process that activates or increases the frequency, rate or extent of pyrimidine-containing compound salvage.
Identifier: GO:1903931
Synonyms: up regulation of pyrimidine-containing compound salvage; up-regulation of pyrimidine-containing compound salvage; upregulation of pyrimidine-containing compound salvage
Parent terms: is a positive regulation of biosynthetic process; is a regulation of pyrimidine-containing compound salvage
Regulates: positively regulates pyrimidine-containing compound salvage
Aspect: biological process
Evidence codes: IEA electronic annotation

Genes annotated directly (1):
- ZCF19 (Zcf19p): acts upstream of or within, IEA
